Organism: Aspergillus nidulans FGSC A4
Source: Gene Ontology annotations
Aspect: molecular function
Evidence codes: IEA electronic annotation

Genes annotated directly (1):
- ANIA_05656 (MFS transporter): enables, IEA

GO term: threonine efflux transmembrane transporter activity
Enables the transfer of threonine from the inside of the cell to the outside of the cell across a membrane.
Identifier: GO:0015565
Synonyms: threonine efflux permease activity; threonine export transporter activity
Parent terms: is a L-threonine transmembrane transporter activity; is a L-amino acid efflux transmembrane transporter activity
